Organism: Homo sapiens
Source: ChEA3 tissue library, muscle
Content: genes co-expressed with the factor in samples of this tissue

Co-expressed genes (300):
KAT2A ANO8 CLASRP GGA3 YJEFN3 TAF1C GIGYF1 SCNN1D FAM193B SNRNP70 PTOV1 ASIC3 INPP5E INO80E DPH7 MBD6 MUS81 PLA2G4B INTS11 WASH2P SPPL2B LRCH4 RHOT2 TSPOAP1 TJAP1
AKAP8L YJU2B KMT2B SYMPK APBB3 SH2B1 ARHGAP33 DMAP1 PRKRIP1 SLC26A6 ABCA7 TRPM4 WASH6P PRPF40B RASGRP2 MAN2C1 ZMIZ2 CXXC1 CC2D1A TOP3B ACAP3 MIGA2 ZNF276 SIN3B TMEM74B
RAPGEFL1 ARRDC1 CHKB SH3GLB2 TSC2 FBRSL1 TMEM161A TMEM175 SAP25 TMEM25 TAB1 ZNF444 SGSM3 GRIPAP1 DUS1L MBD1 WASH3P ULK3 EXD3 AC093838.4 ZFTRAF1 WBP2 PRICKLE4 LRSAM1 PIDD1
KRI1 CEP131 SAFB SAFB2 ENGASE MARK2 ANKZF1 PPOX TMEM63B CRACR2B JMJD7-PLA2G4B ANAPC2 PELP1 ADCK1 TRMT2A HID1 USP20 TUT1 POLRMT NOXA1 MATCAP1 TMEM8B TBC1D3L CCS TMEM94
TMEM259 RGL2 ENTPD6 ABCD4 RFX1 ZFYVE19 DNAJC4 LENG8 SYNGR1 CLK2 SELENOO FLYWCH1 ZNF316 ADAMTS13 QTRT1 CHERP FHIP2B GALT PILRB LGI4 TAFAZZIN KLC4 GABBR1 HEXD TSNARE1
DDX51 RECQL5 MIB2 CDIP1 FOXRED1 ATG4B MAN2A2 TNK2 TESC KLC2 RNF167 RP11-949J7.8 MADD ROGDI MIR1199 WASH7P GPS1 GGA1 DNM2 HSF4 GBA2 PNKP POLM RANBP10 SCRIB
SRRM2 MYH7B FAM229A SPAG7 BRAT1 MZF1 TCEA2 RTEL1-TNFRSF6B RP4-669L17.8 PTPN23 SAT2 DTX3 MRPS25 TTC31 FAM234A FO538757.1 ZNF775 PPIL2 POMT1 FAM3A SLC25A29 RXRB MT-ND4 DOC2GP CIRBP
SLC6A8 MAP7D1 SHARPIN RAB24 MST1 PMVK CCDC124 SNAPC4 RP11-274B21.3 KAT8 HDAC6 CNOT3 NAA80 AAAS MTATP6P1 ATG9A USP21 RP11-5A19.5 VARS2 TRMU CPSF7 XAB2 NAA40 STARD3 GLI4
ZNF862 E4F1 SLC26A11 ZNF446 COQ4 PHF1 RAB40C UBE2O AUP1 RP11-231C14.4 RPAP1 MAPK8IP3 RNPEPL1 PI4KAP1 WASHC1 TELO2 PRCC PPP6R1 UBE2M KIFC2 DNAJB2 FHIP1B COL23A1 TUBGCP6 HDAC10
MYO15B TMEM86B PRR12 EIF2B4 SPOUT1 CASP9 SCRN2 TYK2 SAMD1 REEP2 TRMT1 GOLGA8A ABCB8 RNF208 EVL MED24 PPP1R3E PLCB2 CCDC22 SDR39U1 WNK2 NPEPL1 POLL FBRS CIZ1
GGT7 PEX14 OCEL1 BRICD5 NSUN5P1 CASKIN2 DCAF15 FAHD2A MAU2 VPS9D1 DDRGK1 LIME1 GTF2H4 PAN2 MT-ND6 VAMP2 NOC4L RP4-583P15.15 IRF3 WDR6 PNMT FN3K EME2 ULK1 AGER
ZNF335 TLE2 TRABD SLC29A2 PCIF1 TIMM44 PAGR1 SLC29A1 MLLT6 MT-ND5 MED16 PKDCC ARVCF CABLES2 DGAT1 COASY AJM1 NFYC FRS3 UCKL1 LPCAT4 ADAM11 PPT2 UBXN11 DENND4B

Transcription factor: ZNF692 (zinc finger protein 692)
